Gene set: Decreased Hemoglobin Content MP:0002874
Species: Mus musculus
Database: Enrichr library MGI Mammalian Phenotype Level 4 2024
Set type: genes associated with a phenotype
Resource: http://www.informatics.jax.org/

Genes (247):
Abcb4, Abcc2, Abcg8, Actr8, Add2, Adgrf5, Adig, Adipor1, Adora2a, Aldh3a2, Aldh9a1, Ank1, Ap4e1, Arhgap21, Arhgef4, Arid3a, Asns, Asxl1, Atp11c, Atp4a, Atp5mk, Atp6v1b2, Atp8b1, B4galt1, Bhmt,
C2cd4b, C9orf72, Camsap3, Cd47, Cd59a, Cdk12, Cfh, Chd2, Chd7, Chordc1, Ciapin1, Cibar1, Clec1b, Cog6, Col4a1, Col4a2, Col4a3, Col4a5, Commd9, Cp, Ctsa, Dbnl, Ddost, Deup1, Dhx40,
Disc1, Dkc1, Dnm2, Dock10, Dpy19l3, Duoxa2, Dusp16, Dusp3, Ehf, Eif2b3, Elmod1, Emcn, Eml2, Epas1, Epb42, Ercc2, Esd, Exoc6, Trf, Fancd2, Fbxo11, Fbxo7, Fech, Fgfrl1, Fkbp10,
Foxp3, Gabarapl2, Gapdh, Gba1, Ggct, Gigyf2, Gmds, Gna11, Golga3, Golga5, Gpr142, Gpr22, Hba-a1, Hbb, Hcfc1, Hddc2, Hk1, Hmox1, Hoxb4, Hprt1, Hsd17b1, Hyal2, Ikzf1, Il10, Il10rb,
Il12rb1, Il1a, Il2ra, Irag1, Ireb2, Irgm1, Itgb3, Kat14, Kcne2, Kcnj11, Kcnn4, Kctd1, Kit, Kitl, Klf1, Klf3, Klhl18, Klhl3, Kmt2a, Kmt2e, Lama4, Larp4b, Lats1, Ldha, Lgmn,
Lmo2, Lpin2, Lsm14a, Lyn, Man2a1, Mcm3, Med10, Mettl16, Mgme1, Mir144, MIR146A, Mir451a, Mocos, Morc3, Mpl, Mrps18c, Msn, Mtus1, Myl12a, Mysm1, Naaa, Ndufs7, Ndufv1, Nfe2, Nfe2l2,
Nherf2, Nmnat3, Npepps, Nsun5, Ogdh, Osm, Ostm1, Ovol1, Pacsin2, Pdgfb, Pgc, Picalm, Pik3c2a, Pklr, Polg, Ppp1r15a, Ppp1r15b, Prdx1, Prdx2, Prkab1, Prkag1, Prpf40a, Ptch2, Rasa3, Rbm38,
Reg4, Retreg3, Rhbdf1, Rhbdl2, RHCE, Rhpn1, Rln3, Rnf10, Rnf168, Rnf24, Rpa1, Rpl5, Rreb1, Rrm2b, Sf3b1, Sgpl1, Spp1, Sin3b, Skida1, Slc11a2, Slc20a1, Slc29a3, Slc38a10, Slc40a1, Slc4a1,
Slc4a4, Slc6a2, Slc6a6, Slc7a1, Smap1, Snai2, Snrnp40, Snx27, Sod1, Spta1, Sptb, Sptbn2, Steap3, Syn3, Synpo2, Sytl1, Tal1, Tent5c, Tex261, Tfeb, Tfrc, Thap11, Thra, Thrb, THUMPD3-AS1,
Tiparp, Tlr4, Tmcc2, Tmem256, Tmem97, Tmod2, Tmprss6, Tnip1, Tpi1, Trank1, Trip13, Tspo2, Txlna, Ubr7, Wdr47, Wdr59, Zc3h11a, Zc3h12a, Zc3h13, Zfp36l2, ZNF205, ZNF234
